# LACTB2

Organism: Homo sapiens
Source: miEAA, NPInter precursor

microRNAs (2):
- hsa-mir-196a-2
- hsa-mir-30c-1
